GO term: muscle thin filament assembly
Species: Drosophila melanogaster
Database: Gene Ontology annotations
Description: The aggregation, arrangement and bonding together of proteins to form the actin-based thin filaments of myofibrils in striated muscle.
Identifier: GO:0071689
Parent terms: is a actin filament organization; part of myofibril assembly
Aspect: biological process
Evidence codes: IGI genetic interaction; IMP mutant phenotype

Genes annotated directly (6):
- Act88F (Actin 88F): involved in, IMP PMID:24915196
- bt (bent): involved in, IMP PMID:24915196
- DAAM (Dishevelled Associated Activator of Morphogenesis): involved in, IGI with Act88F PMID:24586196; IGI with Tm2 PMID:24586196
- Lasp (lasp): involved in, IMP PMID:25113030
- Mhc (Myosin heavy chain): involved in, IMP PMID:24915196
- up (upheld): involved in, IMP PMID:15469415
